Organism: Mus musculus
Source: Enrichr library MGI Mammalian Phenotype 2017
Set type: genes associated with a phenotype

Genes (33):
Bmp5, Cdkn1c, Col1a1, Col9a2, Cpap, Cyp27b1, Duoxa2, Dusp3, Fgf9, Fgfr3, Foxc1, Gsc, Hspg2, Ihh, Lrrk1, Nsun2, Pax1, Pgr, Ror2, Rpl38, Runx2, Shh, Smpd3, Snapc4, Sox9,
Sp8, Sparc, Tbx15, Tent5a, Tgfb2, Timp1, TP63, Wnt7a

Gene list: MP:0005296 abnormal humerus morphology
